# potassium ion transmembrane transporter activity (GO:0015079)

Organism: Danio rerio
Source: FishEnrichr library GO Molecular Function 2018
Set type: genes annotated to a Gene Ontology molecular function

Genes (22):
- kcnk1a (potassium two pore domain channel subfamily K member 1a)
- si:cabz01102082
- slc12a3 (solute carrier family 12 member 3)
- slc12a9 (solute carrier family 12 member 9)
- slc12a5b (solute carrier family 12 member 5b)
- zgc:153039 (zgc:153039)
- kcnj11l (potassium inwardly rectifying channel subfamily J member 11, like)
- abcc8b (ATP binding cassette subfamily C member 8b)
- kcnk5a (potassium two pore domain channel subfamily K member 5a)
- kcnh6a (potassium voltage-gated channel subfamily H member 6a)
- abcc8 (ATP binding cassette subfamily C member 8)
- abcc9 (ATP binding cassette subfamily C member 9)
- slc12a8 (solute carrier family 12 member 8)
- kcnh3 (potassium voltage-gated channel subfamily H member 3)
- slc12a1 (solute carrier family 12 member 1)
- slc12a7a (solute carrier family 12 member 7a)
- si:cabz01090193
- slc12a10
- slc12a4 (solute carrier family 12 member 4)
- slc12a7b (solute carrier family 12 member 7b)
- kcnk1b (potassium two pore domain channel subfamily K member 1b)
- slc12a2 (solute carrier family 12 member 2)
